# bladder exstrophy

Organism: Homo sapiens
Source: Alliance of Genome Resources disease annotations
Evidence codes: IEA electronic annotation

A bladder exstrophy-epispadias-cloacal exstrophy complex that is characterized by an evaginated bladder plate, epispadias and an anterior defect of the pelvis, pelvic floor and abdominal wall. The rear portion of the bladder wall (posterior vesical wall) turns outward (exstrophy) through an opening in the abdominal wall and urine is excreted through this opening.

Associated genes (1):
- TP63 (tumor protein p63): implicated via orthology, IEA based on Trp63 (Mmu)

Identifier: DOID:0080174
Synonyms: bladder extrophies; bladder extrophy; exstrophy of bladder; exstrophy of the bladder; urinary bladder exstrophy
Parent terms: is a bladder exstrophy-epispadias-cloacal exstrophy complex; is a bladder disease
